Organism: Mus musculus
Source: DIANA-TarBase v9

Targets supported by HITS-CLIP (3):
- Cav1 (caveolin 1, caveolae protein)
- Fzd5 (frizzled class receptor 5)
- Lonrf1 (LON peptidase N-terminal domain and ring finger 1)

microRNA: mmu-miR-6375
